MP_DELAYED_BONE_MINERALIZATION
Mus musculus, MSigDB 2026.2.Mm, Mammalian Phenotype Ontology

late onset of the process by which minerals are deposited into bone

Exact source: MP:0020138

Members (5):
- Alpl (alkaline phosphatase, liver/bone/kidney)
- Ano6 (anoctamin 6)
- Chsy1 (chondroitin sulfate synthase 1)
- Ebf1 (early B cell factor 1)
- Mia3 (MIA SH3 domain ER export factor 3)
